Organism: Mus musculus
Source: Gene Ontology annotations
Aspect: molecular function
Evidence codes: IBA biological aspect of ancestor; IDA direct assay; IEA electronic annotation; IMP mutant phenotype; ISO sequence orthology; ISS sequence or structural similarity; TAS traceable author statement

Genes annotated directly (2):
- Sirt1 (sirtuin 1): enables, IDA PMID:20972425; IBA; IEA; ISO
- Sirt6 (sirtuin 6): enables, IMP PMID:20141841; IMP PMID:21098266; IMP PMID:25915124; IMP PMID:28355567; 8 more

GO term: histone H3K9 deacetylase activity, NAD-dependent
Catalysis of the reaction: histone H3 N6-acetyl-L-lysine (position 9) + NAD+ + H2O = histone H3 L-lysine (position 9) + 2''-O-acetyl-ADP-D-ribose + nicotinamide. This reaction transfers an acetyl group attached to a lysine residue in H3K9 to NAD, producing nicotinamide.
Identifier: GO:0046969
Synonyms: NAD-dependent H3-K9 histone deacetylase activity; NAD-dependent histone deacetylase activity (H3-K9 specific); NAD-dependent histone H3K9 deacetylase activity
Parent terms: is a histone deacetylase activity, NAD-dependent; is a histone H3K deacetylase activity
